# HSFY2 (heat shock transcription factor Y-linked 2)

Organism: Homo sapiens
Source: ChEA3 tissue library, osteoblast
Content: genes co-expressed with the factor in samples of this tissue

Co-expressed genes (300):
USP9Y, TXLNGY, ELAPOR2, ZFY, KDM5D, DDX3Y, COL4A3, RP11-576C2.1, ZFHX2, RP11-174N3.4, CYP26B1, RXFP4, RP11-359I18.1, EIF1AY, COL4A4, CTD-3030D20.1, TPTE2P5, GPC4, ITIH5, IL1RAP, RP11-775B15.3, TMEM47, PCDHGB1, UTY, MTCO3P21,
RCAN2, NLGN4Y, TBC1D3P5, PTPRM, VPS13A, HMGB1P36, RP4-717I23.2, RP1-90J20.10, RP11-344N17.11, RP11-781M16.1, RP11-815D16.1, TSPY12P, CCN2, TAGAP, EPHA1, GS1-124K5.10, MTCO3P12, RP11-536C10.17, SCN9A, NT5C2, KCTD16, RP1-53C18.3, COLGALT2, AF011889.5, ATP11B,
ZNF287, SGCG, CMAHP, TCAF1, ZNF154, PTPRO, GOLGA8Q, TAAR1, PTPRK, PRSS12, TLL2, RP4-631H13.4, TRIM60P19, OR1R1, CALHM5, CLCC1, TMSB4Y, HSF5, DLGAP1, RP11-271K11.1, USP9YP2, LA16C-60G3.8, PRAMEF34P, FSTL1, ZNF846,
ZNF418, ZDHHC17, ANXA9, PREPL, TBC1D10C, FAM90A11, RP11-115L11.1, ZNF45, SLC30A4, MYOZ2, LRP6, CTD-3105H18.5, RIMS1, GRAMD2B, C2orf66, CCPG1, PKD2, UROC1, ZFP28, ATP10D, RP11-161N3.3, ZNF234, DTWD2, ALKAL1, SIPA1L1,
SH3GL1P2, TBCEL, FAM13B, RPS4Y1, CRISPLD1, SPIN3, RP4-612B18.1, ZNF10, RPL23AP34, SEMA5B, ZNF671, MDH1B, DPY19L4, RNF146, ZNF439, SCAF11, RP5-1042K10.12, GOLGA6L5P, ZNF528, AC006116.22, OCLN, ENTREP1, SAXO4, RP11-129B9.2, GLS,
OR51B4, ARHGEF37, PCDHB13, RP11-49C9.2, CALD1, ARMS2, CTC-325H20.7, PPT2-EGFL8, IZUMO4, GPLD1, FBXL17, LONRF2, ERICH2, KIAA0232, ZMAT3, GOLGA2P9, SEL1L, SLC9A6, NAALADL2, UBE2FP3, ANK3, TUFT1, PCDHB14, RP11-400G3.5, RP5-837M10.1,
PON2, RRN3P1, RWDD2A, SERINC1, TSPAN3, ZNF566, EFCAB14P1, MYO6, NEO1, DAPK1, ITGA11, PTPN21, NPR3, OVGP1, ZNF514, BST1, LRP2, SCN11A, RP1-134O19.3, AKIRIN1P2, MYLK4, SLC37A3, ACAD11, CH507-216K13.1, CICP16,
OR2AO1P, FAM131B, ZC3H12B, RP11-87N3.6, RP11-611L7.2, RP11-861E21.3, ZNF420, RP11-266K4.1, ERCC6, DMRTC2, ATAD1, LRRC27, ZNF449, KCNA4, ZNF540, ANKRD6, EXOC6B, CPE, RNF144B, RALGAPB, RNF19A, TBC1D3B, AMACR, FAM8A1, CNTNAP3B,
PRSS8, TTC13, ALDH5A1, TRAM1, JAM2, SLC4A4, RANBP17, KCNAB1, AC010642.2, ROR1, LMO7, RP11-429A20.2, ZNF605, ZNF582, RPS15AP36, TMEM117, SLC35B3, ZNF224, LATS2, CDRT15P14, BAG2, NALCN, CEACAM19, AGR3, ZMYM5,
TMEM267, AP4E1, AKTIP, HMCN1, ODR4, GMNC, ITFG1, SLC35G1, TREX2, RTN4, DMGDH, MTCO2P16, EEF1A1P41, HPS5, CYP4X1, RP11-508N22.9, MEGF6, EVI5, C1orf198, PRICKLE1, ZKSCAN7, TMEM168, RNF11, ZNF773, ABCA4,
RDH10, CCND2, MFAP5, RAB3GAP1, RNF103, FEM1B, HEATR5A, GALNT10, STRCP1, CHST15, ATRN, RP11-798G7.4, TM2D3, NDFIP2, CTXN1, RAVER2, STAT4, RNF41, KIF3A, RP11-995C19.2, AJUBA, MARCHF6, ZFP90, ZFP3, PLEKHA1,
PPFIBP2, ATP6AP2, SSUH2, RPL12P47, AHCYL2, TGFBR1, RP5-1173I20.1, SERPINI1, DPYSL3, HYCC2, CRIPAK, GAPDHP42, LANCL1, RP11-19N8.2, SGMS2, PJVK, LRRC2, CELA2B, TPD52L1, MTHFD1L, MOSPD2, CACNB4, CR2, SPATA4, PPM1B
